Organism: Drosophila melanogaster
Source: Alliance of Genome Resources disease annotations
Evidence codes: IEA electronic annotation

Associated genes (1):
- grh (grainy head): implicated via orthology, IEA based on GRHL2 (Hsa)

Disease: autosomal dominant nonsyndromic deafness 28
An autosomal dominant nonsyndromic deafness that is characterized by postlingual onset with flat or gently downsloping audioprofiles and has material basis in mutation in the GRHL2 gene on chromosome 8q22.
Identifier: DOID:0110557
Synonyms: autosomal dominant deafness 28; AUTOSOMAL DOMINANT NONSYNDROMIC HEARING LOSS 28; DFNA28
Parent terms: is a autosomal dominant nonsyndromic deafness
